acetylgalactosaminyltransferase activity (GO:0008376)
Caenorhabditis elegans, WormEnrichr library GO Molecular Function 2018

Set type: genes annotated to a Gene Ontology molecular function

Genes (21):
- C54C8.3 (Hexosyltransferase)
- gly-5 (Polypeptide N-acetylgalactosaminyltransferase 5)
- B0024.15 (Hexosyltransferase)
- C47F8.3 (Hexosyltransferase)
- B0024.3 (CX domain-containing protein)
- T15D6.5 (Hexosyltransferase)
- T09E11.10 (Hexosyltransferase)
- bre-2 (Beta-1,3-galactosyltransferase bre-2;Hexosyltransferase)
- bus-17 (Hexosyltransferase)
- gly-3 (Polypeptide N-acetylgalactosaminyltransferase 3)
- F14B6.4 (Hexosyltransferase)
- gly-4 (Glycosyltransferase 2-like domain-containing protein;Polypeptide N-acetylgalactosaminyltransferase 4)
- bus-2 (Hexosyltransferase)
- E03H4.11 (Hexosyltransferase)
- C47F8.6 (Hexosyltransferase)
- F14B6.6 (Hexosyltransferase)
- F48F7.3 (Hexosyltransferase)
- bre-4 (Beta-1,4-N-acetylgalactosaminyltransferase bre-4)
- C47F8.5 (Hexosyltransferase)
- bre-5 (Beta-1,3-galactosyltransferase bre-5;Hexosyltransferase)
- T09F5.1 (Hexosyltransferase)
